Angelman syndrome
Rattus norvegicus, Rat Genome Database disease ontology annotations

A syndrome that is characterized by delayed development, intellectual disability, severe speech impairment, and problems with movement and balance.

Identifier: DOID:1932
Synonyms: AS; happy puppet syndrome; puppet children; puppetlike syndrome; UBE3A-RELATED CONDITION
Parent terms: is a chromosomal disease; is a syndrome; is a movement disease; is a Multiple Abnormalities
Evidence codes: IMP mutant phenotype; ISO sequence orthology; ISS sequence or structural similarity

Genes annotated directly (8):
- Cdkl5 (cyclin-dependent kinase-like 5): ISO from CTD PMID:19241098
- Gabrb3 (gamma-aminobutyric acid type A receptor subunit beta 3): ISO from CTD PMID:15878204
- Gabrg3 (gamma-aminobutyric acid type A receptor subunit gamma 3): ISO from ClinVar PMID:25741868
- Mecp2 (methyl CpG binding protein 2): ISO from ClinVar PMID:11283202
- Rnf4 (ring finger protein 4): ISO PMID:15014980
- Snrpn (small nuclear ribonucleoprotein polypeptide N): ISS from MouseDO
- Ube3a (ubiquitin protein ligase E3A): IMP PMID:32066685; ISO from OMIM; ISO PMID:10424818; 4 more | treatment, ISO PMID:25470045; ISO PMID:25866966
- Ube3a<em1Jue>: IMP PMID:32066685
